Organism: Homo sapiens
Source: Harmonizome dataset GO Biological Process Annotations
Set type: biological process
Association: gene-biological process associations from curated gene annotations
Measurement: association by literature curation

Genes (37):
FGF10, CTSH, EYA1, FGF8, CITED1, ID3, HOXC11, SLC5A1, GDF11, GLI3, IRX3, HOXD11, EGR1, SPRY1, SLIT2, PAX2, RDH10, APH1A, AGTR2, ROBO2, SHH, NF1, ID2, NIPBL, TSHZ3,
NKX3-1, GDNF, OSR2, WT1, FBN1, HOXA11, ITGA8, BMP7, ADIPOQ, FOXC2, RET, BCL2

Gene set: metanephros development
The process whose specific outcome is the progression of the metanephros over time, from its formation to the mature structure. In mammals, the metanephros is the excretory organ of the fetus, which develops into the mature kidney and is formed from the rear portion of the nephrogenic cord. The metanephros is an endocrine and metabolic organ that filters the blood and excretes the end products of body metabolism in the form of urine. (Gene Ontology, GO_0001656)
Link: http://amigo.geneontology.org/amigo/term/GO:0001656
